# adrenomedullin receptor binding (GO:0031700)

Organism: Mus musculus
Source: miEAA, GO Annotations indirect mature

microRNAs (5):
mmu-miR-466i-3p, mmu-miR-329-3p, mmu-miR-1952, mmu-miR-3473c, mmu-miR-362-3p
